Organism: Homo sapiens
Source: miEAA, miRBase Seed family mature

microRNAs (1):
hsa-miR-4648

microRNA set: GUGGGAC
